Cebus capucinus: curated Gene Ontology annotations
Source: UniProt-GOA
Evidence codes: ISS sequence or structural similarity

heparan sulfate proteoglycan binding (molecular function, GO:0043395)
- APOE (Apolipoprotein E): enables, ISS

heparin binding (molecular function, GO:0008201)
- APOE: enables, ISS

identical protein binding (molecular function, GO:0042802)
- APOE: enables, ISS

low-density lipoprotein particle receptor binding (molecular function, GO:0050750)
- APOE: enables, ISS

cholesterol efflux (biological process, GO:0033344)
- APOE: involved in, ISS

chylomicron remnant clearance (biological process, GO:0034382)
- APOE: involved in, ISS

high-density lipoprotein particle assembly (biological process, GO:0034380)
- APOE: involved in, ISS

intermediate-density lipoprotein particle clearance (biological process, GO:0071831)
- APOE: involved in, ISS

lipoprotein biosynthetic process (biological process, GO:0042158)
- APOE: involved in, ISS

melanosome organization (biological process, GO:0032438)
- APOE: involved in, ISS

negative regulation of DNA-templated transcription (biological process, GO:0045892)
- TWIST1 (Twist-related protein 1): involved in, ISS

negative regulation of amyloid fibril formation (biological process, GO:1905907)
- APOE: involved in, ISS

neuron projection development (biological process, GO:0031175)
- APOE: involved in, ISS

neutrophil activation (biological process, GO:0042119)
- CAMP (Cathelicidin antimicrobial peptide): involved in, ISS

positive regulation of amyloid-beta clearance (biological process, GO:1900223)
- APOE: involved in, ISS

triglyceride-rich lipoprotein particle clearance (biological process, GO:0071830)
- APOE: involved in, ISS

very-low-density lipoprotein particle clearance (biological process, GO:0034447)
- APOE: involved in, ISS

extracellular exosome (cellular component, GO:0070062)
- APOE: located in, ISS

extracellular matrix (cellular component, GO:0031012)
- APOE: located in, ISS

extracellular region (cellular component, GO:0005576)
- P0DOA4 (Apolipoprotein C-I): located in, ISS
- APOE: located in, ISS
- CAMP: located in, ISS

extracellular vesicle (cellular component, GO:1903561)
- APOE: located in, ISS

high-density lipoprotein particle (cellular component, GO:0034364)
- APOE: part of, ISS

intermediate-density lipoprotein particle (cellular component, GO:0034363)
- APOE: part of, ISS

low-density lipoprotein particle (cellular component, GO:0034362)
- APOE: part of, ISS

multivesicular body, internal vesicle (cellular component, GO:0097487)
- APOE: located in, ISS

very-low-density lipoprotein particle (cellular component, GO:0034361)
- APOE: part of, ISS

vesicle (cellular component, GO:0031982)
- CAMP: located in, ISS
